hereditary lymphedema IA
Rattus norvegicus, Rat Genome Database disease ontology annotations

A hereditary lymphedema characterized by autosomal dominant inheritance that has material basis in mutation in the FLT4 gene on chromosome 5q35.

Identifier: DOID:0070210
Synonyms: early-onset primary congenital lymphedema; hereditary lymphedema type I; LMPH1A; LMPHM1; LYMPHATIC MALFORMATION 1; MILROY DISEASE LYMPHEDEMA
Parent terms: is a hereditary lymphedema; is a autosomal dominant disease
Evidence codes: ISO sequence orthology

Genes annotated directly (9):
- Col5a1 (collagen type V alpha 1 chain): ISO from ClinVar PMID:25741868
- Crebbp (CREB binding lysine acetyltransferase): ISO from ClinVar PMID:25741868
- Ephb4 (EPH receptor B4): ISO from ClinVar PMID:25741868
- Flt4 (Fms related receptor tyrosine kinase 4): ISO from OMIM; ISO from ClinVar PMID:10835628
- Ghsr (growth hormone secretagogue receptor): ISO from ClinVar PMID:14715843
- Gja1 (gap junction protein, alpha 1): ISO from ClinVar PMID:25741868
- Nf1 (neurofibromin 1): ISO from ClinVar PMID:16944272
- Senp7 (SUMO specific peptidase 7): ISO from ClinVar
- Sos1 (SOS Ras/Rac guanine nucleotide exchange factor 1): ISO from ClinVar PMID:16267129
